# host-mediated perturbation of viral RNA genome replication

Organism: Gallus gallus
Source: Gene Ontology annotations
Aspect: biological process
Evidence codes: IEA electronic annotation

A process in which a host organism alters or subverts viral RNA genome replication.

Genes annotated directly (1):
- FMR1 (Fragile X messenger ribonucleoprotein 1): involved in, IEA

Identifier: GO:0044830
Synonyms: modulation by host of viral RNA genome replication; regulation by host of viral RNA genome replication
Parent terms: is a host-mediated perturbation of viral process
Regulates: regulates viral RNA genome replication
